Organism: Homo sapiens
Source: miEAA, miRTarBase mature

microRNAs (2):
hsa-miR-125a-5p, hsa-miR-125b-5p

microRNA set: PCDHGB2
